# larval s-LNv neuron

Organism: Drosophila melanogaster
Source: Alliance of Genome Resources curated wild-type expression

Larval neuron of the period-expressing LNv cluster, with a small cell body. These neurons innervate the larval optic neuropil (Larderet et al., 2017) and are thought to develop into the adult s-LNv neurons (Kaneko et al., 1997). There are 5 cells present in each cluster, all except one of which express Pdf (FBgn0023178).

Genes expressed here (3):
- cry (cryptochrome): (larval stage, in situ reporter) PMID:16856134
- cwo (clockwork orange): (larval stage, in situ reporter) PMID:18375860
- tim (timeless): (third instar larval stage, in situ reporter) PMID:16320241

Further genes annotated to more specific terms (5):
- per (period)
- Clk (Clock)
- Pdf (Pigment-dispersing factor)
- cyc (cycle)
- l(2)Mai179

Identifier: FBbt:00100177
Synonyms: larval clock LaN; larval LNv neuron
Parent terms: is a larval LN period neuron; is a visual system neuron
Child terms with annotated genes: larval s-LNv Pdf neuron (6); larval Pdf negative s-LNv neuron (1)
